# Nuclear chromatin

Organism: Homo sapiens
Source: Enrichr library Jensen COMPARTMENTS
Set type: proteins located in a subcellular compartment
Resource: http://compartments.jensenlab.org/

Genes (291):
TRNP1, ANP32E, NPM2, MBD3, H2AC11, CDCA5, H2BC5, SIN3A, H2AP, TCP1, HNRNPK, CITED2, YY1, SIRT7, MSH6, CBX1, H3-3A, POU4F1, H2BC11, E2F4, H3-5, IRF4, IKZF1, TP63, PHOX2A,
H3C2, ATRX, NFRKB, SOX18, NSMF, H2BC3, POLR3D, PHOX2B, H2AC17, USP3, SAP130, NR1H3, HDAC2, H2AZ2, MBD1, NRIP1, JUNB, NR1H4, H2BC9, SMARCA4, SMAD2, H2BC21, RELA, SRF, SINHCAF,
H2BC4, TFPT, RFX3, UBE2B, UBE2A, CBX3, H1-1, SIRT1, TTC21B, ESR1, RCC1, BRMS1L, H3C8, CCAR2, SMARCC2, KDM4C, TCF12, CBX7, H1-7, NUCKS1, NUFIP1, ACTR8, NR1D1, EZH2, HIRA,
KMT5C, KLF1, PSIP1, CREBBP, RARG, EHMT2, HAT1, UCHL5, H2AZ1, SMARCB1, TRRAP, PLCB1, H2BC8, DFFA, SIRT2, SETD1A, H2BC14, SMARCD3, RUNX3, SUDS3, RAD51, H2BC6, TBXT, POGZ, H2AJ,
WBP2, H2AC1, STAT1, JUN, DPF2, DNMT3A, MEN1, DVL3, H2BW1, MORF4L1, RXRA, RNF2, THRB, ETV3, IRF1, FOXH1, INO80B, MTA2, TP53, FOXD3, ASF1A, H2AC13, MACROH2A2, ING2, H1-4,
HAND2, H1-5, NFATC2, UBE2U, ZNHIT1, H3C1, INO80E, SMAD3, E2F1, SMAD4, JUND, ASXL1, MYOD1, SPI1, PPARGC1A, TCF3, KLF4, POLR3G, STAT6, ENC1, H2BC10, CEBPB, RARA, GABPA, H2BC12,
H2AB1, H2BC26, RUNX2, KDM1A, H2BC13, RAD51AP1, SUZ12, H3C3, ACTL6A, RING1, GATAD2B, H2AC25, NCOA1, RUVBL1, BEND3, MXD1, TCF7, BRMS1, EED, HMGB2, ASH2L, PPARD, H3-3B, EME1, PCGF2,
H2AC12, HDAC1, SMARCD2, LDB1, AR, H3C10, RAD17, PAWR, H2AC15, MCMBP, H2BC17, NCAPD3, TCF4, H2AC20, DDX11, UHRF2, RUVBL2, SMARCE1, INO80C, H1-0, SMARCA2, H2BC15, DLX5, H3C4, H2AC14,
CALCOCO1, SATB1, H2BC18, H2AC16, MCRS1, H1-3, HNRNPC, H2AC4, MUC1, ALKBH1, H3C11, TIMELESS, ACTB, SP1, FOXC1, H2AC21, H2AX, KAT5, TRIM24, CTNNB1, H3C6, PHF12, MPHOSPH8, NFATC1, ESCO2,
H3C12, H2AC18, SWI5, CHD4, H2BC1, ACTR5, NCOR2, ARID1A, TIPIN, GATA3, H3C7, H2AC8, PAX6, TAF1, CBX8, CENPA, SMARCC1, H3-4, RAD50, TAF4, RBBP4, SFR1, H2AC7, BRD8, H1-2,
NACC2, EP400, NCOA3, NASP, SETD3, DNTT, SIN3B, INO80, TAL1, NCOR1, CBX5, ING3, KAT2A, TRPS1, CNOT12, IPO4, MEF2A, H2BC7, MBD2, MIXL1, STAT3, RBMX, SCRT2, CHAF1B, CSNK2A1,
SIRT6, TBP, EME2, SNAI2, H2AB3, TRIM28, H2AC6, KLHDC3, MACROH2A1, TCF7L2, COPS9, CREB1, TAF5, H2BW2, CHAF1A, DFFB
